Organism: Saccharomyces cerevisiae S288C
Source: Gene Ontology annotations
Aspect: biological process
Evidence codes: IEA electronic annotation; IGI genetic interaction; IMP mutant phenotype

Genes annotated directly (6):
- ANB1 (translation elongation factor eIF-5A): involved in, IGI with HYP2 PMID:19424157; IEA
- HYP2 (translation elongation factor eIF-5A): involved in, IGI with ANB1 PMID:19424157; IEA
- SSB1 (Hsp70 family ATPase SSB1): involved in, IMP PMID:16607023; IEA
- SSB2 (Hsp70 family ATPase SSB2): involved in, IMP PMID:16607023; IEA
- SSZ1 (ribosome-associated complex protein SSZ1): involved in, IMP PMID:16607023
- ZUO1 (zuotin): involved in, IMP PMID:16607023

GO term: translational frameshifting
A mechanism whereby different proteins may result from a single mRNA molecule, due to a change in the parsing of three nucleotides per codon relative to an initiating AUG codon.
Identifier: GO:0006452
Parent terms: is a translational elongation
